# ZNF558 (zinc finger protein 558)

Organism: Homo sapiens
Source: ChEA3 tissue library, pancreas
Content: genes co-expressed with the factor in samples of this tissue

Co-expressed genes (300):
ZNF662, LRRC37A3, MOSMO, ZMYM6, TSSK4, PRKN, HRC, RP11-353N4.5, BHLHE41, CH17-5A7.1, USP49, METTL16, MLLT10, ZBTB20, OFD1P17, SPATA6, TTC17, PRPS1P2, GPATCH8, CFAP144P1, GPLD1, QRSL1P3, MDM4, SYCP1, RAD51AP1P1,
TPM4P1, SMG1P4, RP11-114M5.1, RP11-488L18.4, SLC60A1, CYP2R1, AC063976.7, LRRC37A, RAD52, DST, ZSWIM1, ABHD18, PER2, ZBTB25, RPL5P14, AC019097.7, KIAA0825, LMLN, TDRD6, OR1AB1P, PPARA, SENP2, WDR19, AC074141.3, RP11-166B2.1,
ANKRD45, ZNF727, AKAP17BP, VDAC1P8, ZNF652, PCDHB1, GPATCH2L, ILF2P1, ARIH1, ERMARD, RP11-792A8.3, RSKR, AGBL2, CTD-2538A21.1, SERAC1, HMGB3P14, AVL9, RGPD6, ZNF275, EPM2A, ANKUB1, RP11-163E9.2, TCP11L1, ZNF100, PIAS2,
EML6, DMGDH, ERCC4, TNRC6A, TIGIT, GAN, CACNA1A, TNRC6B, AC005281.1, ABL2, NAV3, EYS, ATP8A2P2, TSHR, ZNF519P3, CLIP1, TMPRSS11B, PGBD4, HNRNPA1P6, TIAL1, MTRNR2L7, RP11-771F20.1, SYNGAP1, RP5-994D16.11, MASP2,
SLC41A2, RRN3P1, ZNF726, SYT14, RP11-345I18.4, ALG10B, PBOV1, FAM124A, RBSN, PCNX2, PPIAL4G, XPNPEP3, CPEB1, KLLN, TUBBP10, SYT9, ENO4, RP11-352E6.2, TADA1, NOVA2, EIF2S2P5, AICDA, KAT7, RP11-362F19.2, TRIM72,
S100PBP, RAB12, SFI1, ZNF680P1, NLGN3, HNRNPA1P23, CNR2, KIAA1210, ZCCHC14, RP1-34L19.1, CNDP1, MPV17L, NAP1L1P2, FAM76A, AFMID, ST13P5, LRRC58, BNIP3P8, RP11-503N18.5, ZNF280B, KB-1980E6.2, ZNF99, ZSCAN4, SHCBP1L, ZNF733P,
RP11-608O8.2, CD47, ST13P3, ZNF736P1Y, BMS1P8, TMEM239, NPM1P14, RP11-631M6.3, ZNF284, ZNF876P, MTND5P29, IL5RA, RP11-359H18.2, RP1-296G17.3, RP6-22P16.1, RP11-15G8.1, CDR1, ZNF849P, GTF2IRD2P1, ANKHD1, AP000769.1, ABC7-42418200C9.1, NDUFB4P2, RP3-341D10.1, PFN1P2,
RP11-561N12.2, MARK2P8, ZNF107, USPL1, AKAP6, ZNF285, ACTG1P21, MTND2P40, MTND5P21, CSF2RA, RP11-347H15.2, CCNL2P1, GDPGP1, CMB9-14B22.1, GARNL3, GPATCH2, SLC1A2, ZNF320, SAMD8, SHLD2P2, ARID5B, INTS6, CRB1, FUCA1P1, MS4A2,
ZNF723, CTD-3006G17.2, HNRNPA3P11, ZNF98, ZNF92P2, SYCP3, AC004938.5, RP11-188C12.2, MIR9-1HG, NMD3P1, NIFKP4, RBM43, YWHAQP7, RP11-160A9.3, RUFY2, LCA5L, MYADML, ANGEL2, GTF2IP12, RP11-613H2.2, AC017078.1, PPIL6, ADRB1, ZNF66, ERHP1,
RMP64, TSPYL1, TPT1P11, PRSS3P1, MKRN5P, AC073055.2, OR2H2, RHOXF2B, ZNF397, GON4L, ZNF254, OTUD4P1, AGBL4, SDHCP4, RP4-791C19.1, MS4A10, RBM26, RP11-340I6.5, ALG14, SUZ12P1, WBP2NL, FAM229A, ECT2L, RPS2P45, AC090453.1,
TUBB4BP7, DCUN1D3, RP11-39C10.1, UBE2NL, ZNF72BP, ZNF700, LRRC37B, UBTFL11, SCN8A, RBM17P4, KCTD18, GCM1, LRIG2, JMJD1C, CCNL1, DASS-23B5.1, ZNF26, RP11-104C4.6, DPPA4, TMEM106B, RP11-531F16.3, AC010733.5, ZNF577, BCL6, LINC01347,
CTAGE12P, SPPL2A, AC073264.10, TTLL5, RPL22P18, AC008686.1, KRTAP5-4, MTRNR2L12, LRRC37A5P, DNAJB5P1, DDX6P2, MTND4P26, ZDHHC15, RP11-420K14.1, BCDIN3D, UBTFL9, RP4-673D20.6, SCYL3, ARHGEF12, AC078899.3, LYPD4, NIFKP8, CTD-3233P19.8, RPL7P10, RP11-163G10.2
